Transcription factor: CPXCR1 (CPX chromosome region candidate 1)
Species: Homo sapiens
Database: ChEA3 tissue library, colon
Content: genes co-expressed with the factor in samples of this tissue

Co-expressed genes (300):
FOXN1 AC116050.1 CRCT1 AJ239321.3 RP13-324D24.1 RP11-169D4.4 CNN2P6 KRT38 BNIP3P3 SPATA8 RPL38P4 IGFL2 P2RX6P HMGN2P26 CCDC187 LY6G6D DUX4L20 DUX4L22 DUX4L23 DUX4L24 PRSS36 CD36 KRT3 AD000091.3 AC000095.9
KLK7 KCNA10 H2BC12L ZNF861P OXR1 MT4 LRP8 PTPRO GNAT3 BAMBI RP11-723O4.6 EPHA1 IL20RA S100A5 ZNRF3 KCNB2 RP11-659P15.2 H2AC12 RP11-565H13.3 RLBP1 GPR15 CR392000.1 H2AC11 KRT85 H2BC27P
IGFL3 RP11-496I2.5 STT3B H1-2 OR9G9 AXIN2 FZD7 H2BP1 TMIE RP11-638O6.1 KRT16 GTF2IP5 DGCR5 EEF2 TANC1 PCNAP3 IFNA1 AC009502.1 NKX2-5 STOX1 MINDY2 RP11-342M1.7 NOTUM H1-4 RPL4
H2AC7 H1-6 MSX2 EEF1G RP11-1378G18.1 TSPEAR EGFR ADCK2 AC007326.9 RIMBP3C DAMA-236L13.19 NAA30 H3C7 CLPSL2 CPOX AC073850.6 TH H2BC17 XPOTP1 H2BC5 POLR3GP2 GXYLT1P3 DDX50 VARS2 H2AC13
RPLP0 H2BC12 H3C2 RP11-85G20.2 GLCE TMA16P1 RPS4X LL0XNC01-131B10.2 PPA1 PTPRU NAPG SINHCAF MBOAT2 SMAD7 BRF1 IMPDH2 RPS18 TYSND1 H4C3 GRHL3 H3C10 TXNRD3 H2BC9 AKAP8P1 RPS24
ANXA1 LSM11 H4C2 RGS9BP H2AC18 FAM169A ACTG1P13 CRISPLD2 DEK H2AC17 DCUN1D3 C15orf62 VMA21 WDHD1 RP11-815J4.7 DNA2 RNF187 RP11-736N17.11 OR6L2P KRTAP12-1 GTF2I MAN1A2 SLC1A5 HMGB3P6 RPL36AP15
NMNAT1P3 TXLNA LYRM1 LA16C-60H5.7 RP11-712B9.5 LANCL1 RP11-439M15.1 GPER1 LA16C-349E11.1 TGFBI CDCA7L EDAR PDIA4 TRIB3 KCNA4 RPL12 GLS2 RP11-667F9.1 CBX8 FXYD4 H2AC6 CD109 NDP PCCA GALNT11
ARID3C CBFB RPL17P22 SPTBN2 RTN4R LEMD1 H3-4 ZNF74 EML5 PRDM12 ABCA3 PALS2 IFNWP19 JAG2 EIF4B RPL32P29 RP11-60C6.5 ZNF263 TMEM43 PDE4B MIMS3P DCTN4 BUD13P1 ZC3H11B UBE3C
BEGAIN NTN3 AIF1L STAG1 BTBD1 RRN3 RPSAP61 KCNJ11 DPY19L1P2 EIF4BP1 TUBBP8 HSF2BP IFNA13 HEXIM2 CAPRIN2 C6orf15 TNPO3 CTDSPL ENPP7P9 VPS37D KLHDC8A DUSP9 H2BC6 WDR45BP1 YAP1
PSMC6 RPL22L1 CCT6A C1orf216 PSAT1P1 NBEAP3 SND1 RFPL4B RPS6 RP11-53I6.1 NUP133 MSH2 RPL41P2 MEMO1P1 AL021546.6 SLC39A9 ICMT SUZ12 XXYLT1 H3C1 PMPCB IPO7 RPL7A DENR GAGE12F
GAGE12G UBR7 LL0XNC01-221F2.2 WIPI2 PARN MAP6D1 AC126544.4 PHKA1 KIF11 FOXQ1 SAPCD2 H2AC25 EXOC5 YEATS4 RPL3 XPOT RSL24D1 CTC-518B2.8 TEX22 RNF224 PTK7 ZNF770 RFC1 CYTH3 UBE2CP2
ZNF581 ACTG1 CD226 RP11-423H2.1 SPRR2D ZNF204P CA15P1 ENO1P4 ATF4P4 BTBD6 USP1 DNAJC9 HOXB3 CAMK2N2 CTD-2547E10.3 H3C4 DIS3L RPS19 BLOC1S2P1 CSNK1A1 RP4-733B9.1 TCF19 NUP205 TFAM TCAF1
